# regulation of complement activation

Organism: Xenopus tropicalis
Source: Gene Ontology annotations
Aspect: biological process
Evidence codes: IEA electronic annotation

Any process that modulates the frequency, rate or extent of complement activation.

Genes annotated directly (1):
- susd4 (sushi domain containing 4): acts upstream of or within, IEA

Further genes annotated to more specific terms (22):
fucol-e.2, fucolectin-e, LOC100490049, LOC100493719, LOC100493885, LOC100498436, LOC101733552, LOC105947605, LOC116410804, LOC116411481, LOC116411514, LOC116411568, LOC733482, LOC733712, ptx, XB5767169, XB5774338, XB5842389, XB5892895, XB5899551, XB5899797, XB5953580

Identifier: GO:0030449
Synonyms: regulation of complement cascade
Parent terms: is a regulation of immune effector process; is a regulation of humoral immune response
Regulates: regulates complement activation
Child terms with annotated genes: regulation of complement activation, lectin pathway (22)
